# PHF20 (PHD finger protein 20)

Organism: Homo sapiens
Source: ChEA3, GTEx co-expression library
Content: the 300 genes whose expression follows the factor's most closely across GTEx samples

Co-expressed genes (300):
NFATC3, MCPH1, PPP3CC, TAF3, KPNA1, KPNA3, CNOT4, TLK2, USP25, FXR1, NR2C2, PRKAR2A, METTL22, OPTN, UBE3A, KPNA4, POPDC1-AS1, ZRANB1, USP38, NAA30, OSBPL11, TTC33, ECPAS, PCNT, MEMO1,
PLAA, FHL3, PDE4D, CEBPZ, DCAF6, RAD23A, FAM222B, CLIP1, UTP11, PPM1A, SNORA31B, CLTCL1, GID4, CUL2, TBX15, CSDE1, NEDD4, ZNF143, RYR1, PSMC1, PHTF2, BRF2, JPH1, DHX36, VPS37A,
SMTNL2, GPN3, CAND2, PPP1R2, COPS3, TTF1, TANGO6, SETD3, LIX1L-AS1, CHMP1B, CHAF1B, EYA4, SYNC, PRKRA, UBR3, HEXIM2, DNAJC21, KLHL30, NAF1, HSF2, ASB2, PDCD2L, PSME4, CEP350, GYG1,
ZCWPW2, CEP63, IP6K3, TMEM38B, KANSL2, ZYG11B, DUSP13B, KLHL11, HOXC10, EGLN1, TMEM233, ZNF778, ASB12, UCP3, ZSCAN21, PYGM, OGFOD1, AIMP2, CDC5L, KLHL27, UBFD1, KLHL41, BLTP3B, NEU3, RASA4B,
LINC01996, TRIM52-AS1, KLHL40, RAPSN, MEF2D, YBX3, PYGO1, RPAP3, SIX4, MRLN, ATP2A1-AS1, SMG1P5, TRIM72, ZFAND3, KCMF1, AMFR, SMAP1, ERCC4, DDX19A, USP39, JSRP1, SPTB, CAP2, RNF123, PPM1B,
SPRTN, EPM2A, MNAT1, TRMT1L, ART3, ADSL, CBLL1, TTN, STAC3, LBX1, MAFA, CKM, FYTTD1, TYW2, KPNA6, POPDC3, ASB8, MYBPC2, MTNAP1, KCNJ11, TRIM63, BTBD1, ILRUN, KBTBD4, E2F6,
FAF1, IPO7, SMIM2-IT1, NRDC, FEM1A, AMOTL1, MYOZ1, TRDN, ITIH6, UPF2, PRKAG3, SNORD116-12, PHKA1, CMYA5, C22orf39, KATNA1, ENO3, CACNG1, SYPL2, MAPK12, HDIP1, ZNF407, USP13, ESCO1, ADRM1,
ZKSCAN2, NEDD1, STRN3, CACNG6, POLR2D, TNNI2, PCGF6, ST3GAL3, ABCF2, DYM, RASA4, HCFC2, ARIH1, SRRD, MYO18B, DPH3, ARID5B, OBSCN, ZNF593, TRAPPC2B, ABRAXAS1, TOX4, CFAP61, PROB1, UTP4,
CARM1, RAB12, GTPBP8, COA8, SMG1P3, C19orf47, LINGO4, WDCP, TSR1, HOXC9, BIN1, EPS15L1, ATP2A1, TBX1, PHKG1, ZRANB3, PFKM, TRIM32, RBM15, COQ4, NODAL, PPP1R27, KCNA7, PDLIM3, PPP6C,
OTUD4, NGLY1, TAF12-DT, HDAC4, DNAJC24, USO1, WBP4, TNNC2, USP9X, ANKRD23, PSPC1, TIMM23B, PPTC7, CUL1, CUL5, CSPP1, SLAIN2, USP37, POLR3GL, ZBTB44, SENP8, BEST3, YY1AP1, HIF1AN, UBAC1,
ASNSD1, ADSS1, AGO2, ZNF197, NUFIP1, MAST2, GMPR, PGPEP1L, CUTC, TMOD4, CCSER2, DNAJB6, CUL4A, TNNT3, SH3BGR, ABLIM2, G3BP2, CRNKL1, TMEM11, MYL1, MIOS, ZC3H10, MYBPC1, LPIN1, CCDC43,
FBXO11, NFATC1, WDR70, POPDC1, CACNB1, EIF3C, SCN4A, SGCA, BCL2L13, ANKRD39, MYL11, RAPGEF1, PSMD7, RNASEH1, IDI2, SLC8A3, CDNF, GNPAT, CHRNB1, TBK1, PLEKHF1, SDAD1P1, FEM1B, ABRAXAS2, MN1
